Organism: Mus musculus
Source: Gene Ontology annotations
Aspect: molecular function
Evidence codes: EXP inferred from experiment; IBA biological aspect of ancestor; IDA direct assay; IEA electronic annotation; IMP mutant phenotype; ISO sequence orthology; ISS sequence or structural similarity

Genes annotated directly (7):
- Elovl1: enables, EXP PMID:20937905; EXP PMID:23689133; IEA; IBA; 1 more
- Elovl2: enables, IDA PMID:12371743; IDA (part of fatty acid biosynthetic process) PMID:12371743; EXP PMID:21106902; IEA; 2 more
- Elovl3: enables, IEA; IBA; ISO
- Elovl4: enables, EXP PMID:18728184; EXP PMID:22158834; EXP PMID:22199362; IMP PMID:23479632; 5 more
- Elovl5: enables, IMP (part of fatty acid biosynthetic process; occurs in endoplasmic reticulum membrane) PMID:18838740; EXP PMID:24184513; IEA; ISS; 2 more
- Elovl6: enables, EXP PMID:11567032; EXP PMID:17906635; IEA; IBA; 1 more
- Elovl7: enables, IEA; IBA; ISO

GO term: fatty acid elongase activity
Catalysis of the reaction: a very-long-chain acyl-CoA + H+ + malonyl-CoA = a very-long-chain 3-oxoacyl-CoA + CO2 + CoA. This reaction is the first (condensation) step of the four-step fatty acid elongation cycle in the endoplasmic reticulum that extends fatty acids of C-16 or longer with an additional 2-C unit.
Identifier: GO:0009922
Synonyms: elongation of very long chain fatty acids activity; ELOVL; very-long-chain 3-ketoacyl-CoA synthase; very-long-chain 3-oxoacyl-CoA synthase; very-long-chain beta-ketoacyl-CoA synthase
Parent terms: is a acyltransferase activity, transferring groups other than amino-acyl groups
